microRNA set: AGCUGCC
Species: Mus musculus
Database: miEAA, miRBase Seed family mature

microRNAs (1):
- mmu-miR-22-3p
